Gene list: Cancer of thyroid_Thyroid_GSE5364
Species: Homo sapiens
Database: Harmonizome dataset GEO Signatures of Differentially Expressed Genes for Diseases
Study: GSE5364
Link: http://www.ncbi.nlm.nih.gov/geo/query/acc.cgi?acc=GSE5364
Set type: disease perturbation
Association: gene-disease associations by differential expression of gene following disease perturbation
Measurement: gene expression by microarray

Increased expression (300):
CCNI, HSPA8, YWHAB, UBXN2A, RELA, UBE2L3, CHMP3, PPP2R1A, TAGLN2, RRAGC, CIZ1, RPS11, EIF3K, RPS5, SEC11A, SNRPA, SCNM1, CAPNS1, SEPTIN2, GSTP1, EIF3E, S100A11, HFE, RPS3, RPL10A,
DYNLRB1, RPS16, CHD3, RHOA, GET3, TMED3, IQGAP1, RPS27, EIF3H, MRPL49, RPS9, PPT1, RPS2, CALM2, GORASP2, CLSTN1, BABAM1, RPL8, LDHB, MRPL11, RNF216, POLR3D, DSTN, SNX17, PSMD9,
SLC52A2, DYNC1I2, HMGXB3, MACROH2A1, PRRC2A, CLIC1, ALDOA, UFD1, BLVRA, PCBP1, FOXJ2, TUBA1B, KIF5B, UBL5, LGALS3, YWHAZ, ENO1, CAP1, MAX, RPA2, RPL36, LPAR2, SF3A1, ARF3, SNRPD2,
ARPC2, RPS8, VPS35, ZSWIM4, LARP1, BRD4, SLC61A1, LARP4B, SNU13, UBE2E1, NSMAF, MED12, HMGN1, MMS19, RPS15, TRMT112, RPL13A, RBMX, DCAF15, UXS1, MPZL1, ETF1, PI4KB, MOSPD2, CNOT8,
MCRS1, POLR2E, CLN3, PPP1R7, NBAS, BARD1, TMC6, ANXA2, DAZAP2, CHST12, RPS3A, RPL28, RAB5B, GNB1, HMGN4, RIC8A, UBE2Q1, SUPT4H1, PFDN5, SLC35E1, RBMS1, HSP90AB1, SRP72, MCTS1, COPS8,
AIP, ATP6V0C, TMSB10, YWHAQ, H3-3B, NSF, CIAO2B, BNIP3L, CCT4, TLK2, GNAS, C2CD3, PRMT5, RBX1, MRPS7, ABL1, ILF2, WAC, RHOC, MAEA, OSTM1, LAMC1, FLNA, SNX27, ZNF7,
NGRN, NPC2, GNA11, TAF7, NME2, MFAP1, RPL4, CREB3L2, NPM1, ATP6V1F, UBE2A, AKAP8L, DCLRE1C, KATNA1, FKBP1A, MPV17, RPL35, KDELR1, SMYD3, SWAP70, MAPK13, SUMO3, ARPC3, ARL5A, TMEM126B,
TUBA1C, TES, TLE5, RPL6, ORMDL2, CNOT1, RTRAF, UBXN1, PHTF1, RPS15A, RPL36A, RPLP1, SNHG32, PSMD1, ATP6V0D1, DAD1, TSPO, CLTA, MYOF, PLD3, NEK7, PIGF, AGPAT1, ABCG1, SGSM3,
FLII, IFT57, ACTB, FUS, TCTN3, GUK1, ELOVL1, EIF3D, TMEM87A, RPL22L1, TXNDC9, TAF10, MTCH1, DDX41, RPL3, MOB1A, PPP1CA, RPL36AP52, TMEM60, RPL18, TOMM34, CYRIA, IFT52, KIFBP, CSTPP1,
DCP1A, SSR2, WWC3, CRTC3, ATP13A1, AMZ2, CABIN1, ADD1, RPS17, RALBP1, ANP32B, COX8A, RHOQ, CD44, NECAP1, CHMP1B, EIF3L, PACS2, PRKCSH, CDCP1, RPL17, CDR2L, TEX261, AAGAB, PAPSS1,
SPRING1, TRIM28, MORF4L1, TSG101, LIMS1, CAPN2, SH3GLB1, ARF1, FAU, MAPK1, MBD2, RPL7A, SPINT1, SMG5, SLC25A5, HNRNPUL1, RCN2, APEX1, PEA15, MBTPS1, UBTF, PIH1D1, E2F4, CAMK2G, USP11,
ADGRL1, RPL30, HNRNPK, SF3B3, ATP1A1, ITGB1BP1, ARPC5, SLC25A36, ATP6AP2, S100A13, CD63, SET, GRB7, ACTR1B, CHD8, HERC2, SRP14, ITPR3, WIPF2, ATG7, ILF3, SEMA4F, EIF2S2, COPS7A, TRIP10

Decreased expression (300):
SERPINA5, C6, HGFAC, AMBP, SAA4, ITIH4, APOB, APOC3, ALDOB, KNG1, LECT2, ALDH8A1, ITIH2, SLC25A20, ETFDH, HRG, LBP, APOM, ACF, C8G, CYP4A11, C8A, SERPINA10, HAO1, AGXT,
CLEC4M, CES2, SLC43A1, APOA1, HMGCL, MAT1A, G2E3, APOC4, CFHR5, ADH1A, SERPINA7, APOA2, EEF1A1, CFHR2, TPMT, F2, APCS, FTL, LYRM1, CYP3A4, PEBP1, ALB, AFM, TCAF1, ASGR2,
PIPOX, RIDA, AKR1D1, OXSM, MPC1, SLC2A2, CYP2A6, FABP1, GLYAT, SLC38A3, NR1I3, ACAA1, CYP2C9, HPD, GNE, RPL39, HAO2, SERPINA4, PNPLA3, SOD1, STAU1, TPT1, SLC25A15, ATP2B2, SPP2,
ECHS1, ALDH4A1, NAT2, TENT4A, MMUT, PLGLB2, SULT2A1, HPX, ACSL1, HAGH, PHYH, ITIH3, CYP2C8, ATP5PF, FBXO7, ALDH6A1, MTHFS, GAPT, SERPINC1, SCAP, CYP2E1, MRPS31, BHMT, SCP2, TAT,
CDO1, HGD, LCAT, RAP2C, CYP2A7, ARG1, TDO2, HADH, UGT2B15, COLEC11, PRODH2, CYP3A43, PROC, SERPINF2, PON1, F11, TTC38, OTC, PPP6R2, AGT, SEPHS2, AHSG, F7, HAL, MT1F,
PLG, SLC25A13, PCK2, ZG16, ACSM2B, ISOC1, SLC6A12, HIBCH, SLC3A1, C8B, PDIA4, ACADS, PBLD, ENTPD5, HADHB, MPST, GNB3, GATM, PDZK1, CYP2D6, SLC39A14, WWP1, CACFD1, STEAP3, KHK,
PDE12, SLC16A2, ALDH1L1, HSD17B4, GALT, CYP7B1, PIN4, GLUD2, ARHGEF7, DESI2, SLC10A1, SLC17A9, MIA3, SLC6A1, CYP1A2, ZNF235, ZZEF1, POLR1C, ACADVL, MIA2, ARHGEF10L, TF, CFB, ABHD10, TACO1,
AR, CBR4, AKAP11, AKAP7, DAO, CBS, ALDH1B1, COL18A1, FAH, ELOA, SAR1B, SLC22A7, ALAS1, SLC27A5, NDUFAF1, DHRS1, TRPV1, C9, GOT2, SPSB3, ZNF778, CIDEB, ITIH1, TTR, PKLR,
ARHGAP1, LIPC, IMPA1, DHODH, HMGCS2, KMO, GYG2, MGST2, ACAT1, SLC35D1, FAM8A1, CDC37L1, MSRA, PTH1R, UGT2B28, SLC66A2, SEC24A, SCML1, TUT7, GATD3, APMAP, FXN, LRRFIP2, LRRC40, ABCD3,
N4BP2L1, UBB, HSD11B1, ADI1, PROZ, BAAT, FGL1, PECR, TFR2, SLC25A44, KCNQ1DN, DECR1, ITPR2, SORL1, B2M, MYO7B, AGL, GLT8D1, ASS1, TLX2, MTMR4, ADGRA3, R3HDM2, RCL1, CMC4,
ZC3H14, WDR35, NCOA4, POR, GCKR, SEC22B, GPLD1, ALAD, CSAD, NDUFB1, RPL37A, CES3, ABCB4, F12, WWOX, TRIAP1, NR1H4, CD5L, TTC31, SLC17A3, CETP, F9, HSD17B10, ADH6, NRL,
VWA8, RBM6, GCDH, GCAT, ARHGEF12, MTTP, EIF4E1B, CRP, GNMT, GBA3, CHPT1, CCDC25, GOT1, PANK3, AKR7A3, NBPF14, IGFBP1, HLCS, SERPINA3, MAN2A2, INSIG1, ECHDC2, GLUD1, SLC37A4, TSSK1B
